HP_SLEEP_ONSET_INSOMNIA
Homo sapiens, MSigDB 2026.2.Hs, Human Phenotype Ontology

Sleep onset insomnia. Difficulty initiating sleep, that is, increased sleep onset latency, refers to the condition where it takes 30 minutes or more to fall asleep. [PMID:35460140]

Exact source: HP:0031354

Members (10):
- CHD8 (chromodomain helicase DNA binding protein 8)
- CRY1 (cryptochrome circadian regulator 1)
- FBXO11 (F-box protein 11)
- GNS (glucosamine (N-acetyl)-6-sulfatase)
- JKAMP (JNK1/MAPK8 associated membrane protein)
- KICS2 (KICSTOR subunit 2)
- KMT5B (lysine methyltransferase 5B)
- LRRC7 (leucine rich repeat containing 7)
- PI4K2A (phosphatidylinositol 4-kinase type 2 alpha)
- PRR12 (proline rich 12)
